Organism: Homo sapiens
Source: Harmonizome dataset GO Biological Process Annotations 2023
Set type: biological process
Association: gene-biological process associations from curated gene annotations
Measurement: association by literature curation

Genes (18):
- APOE (apolipoprotein E)
- CHRNB1 (cholinergic receptor nicotinic beta 1 subunit)
- DLG4 (discs large MAGUK scaffold protein 4)
- DNAJA3 (DnaJ heat shock protein family (Hsp40) member A3)
- GPHN (gephyrin)
- LHFPL4 (LHFPL tetraspan subfamily member 4)
- LRP4 (LDL receptor related protein 4)
- LRRC4 (leucine rich repeat containing 4)
- MUSK (muscle associated receptor tyrosine kinase)
- NLGN1 (neuroligin 1)
- NLGN2 (neuroligin 2)
- NLGN3 (neuroligin 3)
- NLGN4X (neuroligin 4 X-linked)
- NLGN4Y (neuroligin 4 Y-linked)
- NRXN1 (neurexin 1)
- NRXN2 (neurexin 2)
- SHANK3 (SH3 and multiple ankyrin repeat domains 3)
- SHISA7 (shisa family member 7)

Gene set: postsynaptic membrane organization
The maintenance of membrane composition in a postsynaptic membrane, the specialized area of membrane facing the presynaptic membrane on the tip of the nerve ending and separated from it by a minute cleft (the synaptic cleft). (Gene Ontology, GO_0001941)
Link: http://amigo.geneontology.org/amigo/term/GO_0001941
